# ferroxidase activity

Organism: Canis lupus familiaris
Source: Gene Ontology annotations
Aspect: molecular function
Evidence codes: IBA biological aspect of ancestor; IEA electronic annotation; ISS sequence or structural similarity

Catalysis of the reaction: 4 Fe2+ + 4 H+ + O2 = 4 Fe3+ + 2 H2O.

Genes annotated directly (2):
- HEPHL1 (hephaestin like 1): enables, IEA; IBA
- FTH1 (ferritin heavy chain 1): enables, IEA; ISS

Genes annotated directly: enables, IEA (11):
A0A8I3MXD9, A0A8I3NVC2, A0A8I3P3K6, A0A8I3P4S2, CP, CPHL1, FXN, HEPH, LOC119877428, LOC119878918, LOC608550

Identifier: GO:0004322
Parent terms: is a oxidoreductase activity, acting on metal ions, oxygen as acceptor
